Phenotype: Aplasia/Hypoplasia of the phalanges of the 4th toe
Species: Homo sapiens
Database: Human Phenotype Ontology gene annotations
Identifier: HP:0010371
Synonyms: Absent/small bones of 4th toe; Absent/underdeveloped bones of 4th toe
Parent terms: is a Aplasia/Hypoplasia of the phalanges of the toes; is a Abnormality of the phalanges of the 4th toe
Child terms with annotated genes: Aplasia of the phalanges of the 4th toe (2); Aplasia/Hypoplasia of the distal phalanx of the 4th toe (1); Aplasia/Hypoplasia of the middle phalanx of the 4th toe (1)

Genes with this phenotype in their diseases (1):
- MAP3K20 (mitogen-activated protein kinase kinase kinase 20): Split-foot malformation-mesoaxial polydactyly syndrome (ORPHA:488232, frequent)

Further genes annotated to more specific terms (2):
EOGT, TBX5
